Organism: Homo sapiens
Source: Enrichr library Jensen TISSUES
Set type: genes or proteins expressed in a tissue or cell type
Resource: http://tissues.jensenlab.org/

Genes (12):
- ADAT3 (adenosine deaminase tRNA specific 3)
- HOXA3 (homeobox A3)
- KRT8 (keratin 8)
- LY75 (lymphocyte antigen 75)
- CD6 (CD6 molecule)
- TMPO (thymopoietin)
- PSMB11 (proteasome subunit beta 11)
- FOXN1 (forkhead box N1)
- PRSS16 (serine protease 16)
- LTBR (lymphotoxin beta receptor)
- SLC46A2 (solute carrier family 46 member 2)
- EPHB3 (EPH receptor B3)

Gene set: Thymic_epithelium
